Organism: Mus musculus (genes given as human orthologs)
Source: Harmonizome dataset ENCODE Transcription Factor Binding Site Profiles
Set type: transcription factor binding site profile
Association: gene-transcription factor binding site profile associations by binding of transcription factor near transcription start site of gene in cell line
Measurement: transcription factor DNA-binding by ChIP-seq

Genes (2164):
AAAS, AACS, AADAT, AAMDC, AANAT, AARS2, AARSD1, ABCA1, ABCA2, ABCA3, ABCB4, ABCB8, ABCC10, ABCC5, ABCC8, ABCD1, ABCD4, ABCF2, ABCG1, ABHD1, ABHD10, ABHD11, ABHD13, ABHD14A, ABHD14B,
ABHD15, ABHD16A, ABHD16B, ABHD17A, ABHD18, ABHD5, ABHD8, ABI1, ABI2, ABL1, ABLIM3, ABR, ABRAXAS1, ABRAXAS2, ABT1, ABTB1, ABTB2, ACAA2, ACADS, ACADVL, ACBD4, ACBD5, ACCS, ACCSL, ACE,
ACER2, ACHE, ACIN1, ACLY, ACOT11, ACOT2, ACOT9, ACP2, ACP5, ACRBP, ACSS2, ACTB, ACTG1, ACTL10, ACTL9, ACTN1, ACTN2, ACTR1A, ACTR1B, ACVR2B, ACYP1, ADAM12, ADAM17, ADAM2, ADAM32,
ADAM5, ADAM9, ADAMTS16, ADAMTS17, ADAMTS19, ADAMTSL2, ADAMTSL4, ADAMTSL5, ADAP1, ADAR, ADCK2, ADCK5, ADCY3, ADCY4, ADCY7, ADGRB1, ADGRB2, ADGRE1, ADGRF3, ADGRV1, ADH1A, ADH5, ADHFE1, ADI1, ADISSP,
ADK, ADNP, ADNP2, ADORA2A, ADORA2B, ADPGK, ADPRHL1, ADPRM, ADPRS, ADRA2A, ADRA2B, ADRM1, ADSL, ADSS1, AFMID, AFTPH, AGAP3, AGFG1, AGO1, AGO2, AHCYL1, AHCYL2, AHNAK, AHSA1, AIFM3,
AIP, AIPL1, AIRE, AJM1, AJUBA, AK3, AKAP10, AKAP14, AKAP8, AKAP8L, AKR1B10, AKR1E2, AKT1, ALDH16A1, ALDH18A1, ALDH1B1, ALDH1L1, ALDH2, ALDH3B2, ALDH4A1, ALDH5A1, ALDH7A1, ALDH8A1, ALDH9A1, ALDOC,
ALG10B, ALG13, ALG5, ALKBH2, ALKBH4, ALKBH7, ALLC, ALMS1, ALOX12P2, ALOX15B, ALOXE3, ALPK1, ALPL, ALS2, AMDHD1, AMFR, AMH, AMIGO3, AMMECR1L, AMN, AMOT, AMZ2, ANAPC2, ANAPC7, ANGPTL6,
ANK3, ANKAR, ANKDD1B, ANKLE1, ANKLE2, ANKRD13B, ANKRD13D, ANKRD17, ANKRD2, ANKRD33, ANKRD35, ANKRD39, ANKRD40, ANKRD44, ANKRD45, ANKRD46, ANKRD50, ANKRD52, ANKRD6, ANKRD63, ANKS1A, ANO6, ANP32B, ANTKMT, ANTXR1,
ANXA11, ANXA5, AOC2, AOX1, AP1AR, AP1B1, AP1M1, AP1M2, AP1S2, AP2B1, AP3D1, AP3M1, AP4E1, AP5B1, AP5S1, APBA1, APC, APEH, APEX2, API5, APLF, APMAP, APOA1, APOB, APOBEC2,
APOBEC3B, APOL2, APOLD1, APOO, AQR, ARF3, ARF4, ARF5, ARFGAP1, ARHGAP19, ARHGAP26, ARHGAP27, ARHGAP30, ARHGAP39, ARHGAP4, ARHGAP40, ARHGAP45, ARHGAP9, ARHGDIA, ARHGEF12, ARHGEF16, ARHGEF39, ARHGEF40, ARID1B, ARID2,
ARID3A, ARK2N, ARL10, ARL15, ARL2, ARL3, ARL4A, ARL4D, ARL5C, ARL6IP5, ARL8B, ARMC12, ARMC5, ARMC7, ARMC9, ARMCX5, ARNT, ARPC1A, ARPC3, ARPC5, ARRB1, ARRB2, ARRDC2, ARRDC3, ARRDC5,
ART4, ARTN, ARV1, ASAP2, ASB16, ASB18, ASB4, ASB6, ASB7, ASCL5, ASF1A, ASF1B, ASGR1, ASIC1, ASIC5, ASL, ASNSD1, ASPHD1, ASS1, ASXL2, ATAD1, ATAD2B, ATAD3A, ATCAY, ATF1,
ATF3, ATF5, ATG101, ATG13, ATG16L1, ATG4C, ATG9B, ATL1, ATL2, ATMIN, ATOH8, ATOSA, ATOSB, ATP11A, ATP11B, ATP11C, ATP1A1, ATP1B4, ATP2A3, ATP2C2, ATP5F1D, ATP5MC2, ATP5ME, ATP5MF, ATP5MG,
ATP5MJ, ATP5PB, ATP6V0A1, ATP6V0D1, ATP6V0E1, ATP6V0E2, ATP6V1A, ATP6V1D, ATP6V1G2, ATP7A, ATP8B1, ATP8B2, ATP8B3, ATP9A, ATPSCKMT, ATRAID, ATRNL1, ATXN1, ATXN1L, ATXN3, ATXN7L1, ATXN7L2, ATXN7L3, AUP1, AURKAIP1,
AVIL, AVL9, AVPR1A, AVPR1B, AXIN1, AZI2, AZIN1, B3GALT6, B3GLCT, B3GNT1, B3GNT2, B3GNT3, B3GNT7, B3GNT8, B3GNT9, B4GALNT1, B4GALNT3, B4GALT2, B4GALT3, B4GALT7, B9D1, BACC1, BAHD1, BAK1, BAMBI,
BANF1, BASP1, BATF3, BAX, BAZ1B, BAZ2A, BBC3, BBOF1, BBS1, BBS10, BCAP31, BCAS1, BCAS2, BCCIP, BCDIN3D, BCKDHA, BCL11A, BCL2, BCL2L1, BCL2L11, BCL2L15, BCL6B, BCL7C, BCL9, BCLAF3,
BDH2, BDKRB1, BECN1, BEND3, BEST1, BEX2, BHLHE40, BICDL1, BICDL2, BID, BIRC3, BIVM, BLOC1S3, BLOC1S4, BLTP2, BLVRB, BMP1, BMP8A, BMS1, BNIP2, BOD1L1, BOLA1, BOLA2, BOLA3, BORCS5,
BPI, BPIFA2, BPNT1, BPTF, BRCA1, BRD7, BRI3, BRI3BP, BRIX1, BRK1, BRPF1, BRPF3, BRWD3, BSCL2, BSG, BSND, BSX, BTBD16, BTBD18, BTC, BTG1, BTNL10P, BTRC, BUB1, BUD13,
BYSL, C10orf105, C10orf62, C10orf90, C11orf16, C11orf24, C11orf86, C12orf42, C12orf43, C12orf56, C12orf57, C14orf119, C15orf40, C16orf46, C16orf90, C16orf95, C17orf75, C17orf78, C18ORF21, C19orf12, C19orf53, C1GALT1, C1orf146, C1orf159, C1orf35,
C1orf50, C1orf52, C1orf56, C1QA, C1QBP, C1QC, C1QL4, C1QTNF9, C1R, C1RL, C1S, C2, C22orf23, C2CD4B, C2CD4D, C2orf42, C2orf68, C3orf80, C4orf33, C4orf36, C4orf46, C4orf51, C5orf15, C5orf24, C5orf63,
C6orf118, C6orf89, C8G, C8orf82, C9orf152, C9orf40, C9orf78, CA13, CA2, CAB39, CABIN1, CABP1, CABP2, CABYR, CACNA1S, CACNB3, CACNG5, CACNG7, CACTIN, CACYBP, CALCA, CALCB, CALCOCO2, CALHM2, CALHM5,
CALY, CAMK1D, CAMKK1, CAMKK2, CAMTA1, CAMTA2, CAND2, CAPN1, CAPN10, CAPN2, CAPN5, CAPN8, CARD9, CARM1, CARMIL1, CARS1, CARS2, CASC3, CASK, CASKIN2, CASP2, CASP7, CASTOR1, CATSPER2, CATSPER4,
CATSPERG, CBFA2T3, CBL, CBLC, CBS, CBX2, CBX4, CBY1, CC2D1B, CCBE1, CCDC102A, CCDC106, CCDC110, CCDC124, CCDC126, CCDC137, CCDC138, CCDC142, CCDC159, CCDC17, CCDC177, CCDC186, CCDC28A, CCDC38, CCDC42,
CCDC59, CCDC6, CCDC71L, CCDC73, CCDC83, CCDC88B, CCDC88C, CCDC92, CCDC97, CCDC9B, CCIN, CCL1, CCL25, CCNA2, CCNB1, CCNC, CCND3, CCNG2, CCNY, CCP110, CCR10, CCR4, CCR7, CCRL2, CCSER2,
CCT2, CCT5, CCT6A, CCT6B, CCT7, CD151, CD164, CD24, CD276, CD300LD, CD300LG, CD47, CD55, CD6, CD7, CD96, CDC123, CDC14A, CDC16, CDC25A, CDC25B, CDC34, CDC37L1, CDC40, CDC42BPG,
CDC42EP1, CDC42EP2, CDC42EP4, CDC42SE2, CDC6, CDC73, CDH10, CDH12, CDH23, CDH24, CDH7, CDIP1, CDIPT, CDK13, CDK16, CDK17, CDK18, CDK20, CDK2AP1, CDK2AP2, CDK5R1, CDK5RAP1, CDK5RAP3, CDK6, CDK7,
CDK9, CDKL1, CDKL3, CDKL4, CDKL5, CDKN2A, CDKN2B, CDS2, CDSN, CDT1, CDX1, CEACAM1, CEBPA, CEBPB, CEBPD, CELF1, CELF5, CEMIP, CENATAC, CENPA, CENPB, CENPC, CENPH, CENPP, CENPS,
CEP104, CEP120, CEP135, CEP162, CEP164, CEP170B, CEP55, CEP70, CEP76, CEP85, CEP89, CEP97, CERCAM, CERK, CERS1, CERS2, CERT1, CFAP100, CFAP184, CFAP20, CFAP210, CFAP276, CFAP299, CFAP52, CFAP68,
CFAP77, CFAP90, CFAP96, CFAP97D1, CFC1, CFL2, CFTR, CGNL1, CGREF1, CGRRF1, CHADL, CHAF1B, CHCT1, CHD1, CHD1L, CHD9, CHEK2, CHIT1, CHKB, CHMP1A, CHMP7, CHPF, CHRM1, CHRM4, CHRM5,
CHRNA9, CHRNB4, CHRND, CHRNG, CHST11, CHST15, CHSY1, CIAO1, CIART, CIB2, CIB3, CIBAR2, CIDEB, CILK1, CIMIP5, CIMIP7, CIPC, CIROZ, CIT, CITED2, CIZ1, CLASP2, CLBA1, CLCC1, CLCN2,
CLCN3, CLCN4, CLDN1, CLDN20, CLDN3, CLEC18A, CLEC2D, CLEC4D, CLEC4G, CLHC1, CLIP2, CLK3, CLN5, CLPB, CLPP, CLPTM1, CLU, CMC1, CMPK2, CMTM3, CMTM5, CMTM6, CMTM8, CNBD2, CNDP2,
CNEP1R1, CNIH1, CNIH4, CNKSR1, CNMD, CNN2, CNNM2, CNNM3, CNNM4, CNOT4, CNP, CNPPD1, CNTNAP1, COA7, COASY, COG1, COG2, COG3, COG8, COIL, COL12A1, COL13A1, COL1A1, COL1A2, COL23A1,
COL26A1, COL6A2, COL7A1, COL9A2, COLEC11, COMMD1, COMT, COMTD1, COPG1, COPRS, COPS5, COPS7A, COPZ2, COQ2, COQ5, CORIN, CORO1C, CORO2A, COX14, COX15, COX17, COX19, COX5A, COX6A1, COX6A2,
COX7A2L, COXFA4L3, CPEB3, CPED1, CPLX2, CPNE2, CPNE3, CPNE4, CPNE8, CPSF1, CPSF7, CPT1A, CPT1C, CPT2, CPZ, CR1L, CRAMP1, CRB2, CRB3, CRBN, CREB3L1, CREBBP, CREBL2, CREG1, CREM,
CRH, CRIP1, CRIP2, CRISP2, CRK, CRLS1, CROCC, CRTAP, CRTC1, CRTC3, CRX, CRYBA2, CRYZ, CSDC2, CSF1, CSF3, CSHL1, CSK, CSMD3, CSN1S2BP, CSNK1G1, CSNK2A2, CSNK2B, CSPP1, CST6,
CSTF2, CSTL1, CTBP1, CTCF, CTDSP1, CTHRC1, CTNNA3, CTPS2, CTSA, CTSO, CTU2, CTXN1, CUEDC1, CUEDC2, CUL4A, CUL5, CUTC, CUX1, CWC27, CWF19L2, CWH43, CXCL12, CXCL16, CXCL2, CXCL3,
CXCR1, CXCR4, CXXC1, CYB561, CYB561A3, CYB561D1, CYB5R3, CYBA, CYBC1, CYBRD1, CYC1, CYFIP2, CYP19A1, CYP1A1, CYP1B1, CYP21A2, CYP27A1, CYP27B1, CYP2W1, CYREN, CYS1, CYTH4, CYTL1, CZIB, D2HGDH,
DACT3, DAGLA, DALRD3, DAND5, DAPK1, DAPK2, DAXX, DAZAP2, DAZL, DBF4, DBN1, DBNL, DBT, DCAF12L1, DCAF15, DCAF17, DCAF6, DCBLD1, DCTN1, DCTN2, DCTN3, DCTPP1, DCXR, DDAH2, DDB1,
DDB2, DDIAS, DDIT4, DDO, DDR1, DDT, DDX11, DDX18, DDX19A, DDX20, DDX23, DDX24, DDX27, DDX39B, DDX41, DDX43, DDX46, DDX47, DDX55, DDX59, DECR2, DEDD2, DEF6, DEF8, DEFB119,
DEFB129, DEK, DENND10, DENND11, DENND2C, DENND2D, DENND3, DENND4B, DENND6A, DENND6B, DENR, DEPDC7, DEPTOR, DERA, DERL1, DESI2, DET1, DEXI, DFFB, DGCR6, DGKA, DGKZ, DHDDS, DHFR, DHRS1,
DHRS11, DHRS13, DHRS3, DHRS4, DHRS7B, DHX16, DHX34, DHX37, DHX57, DHX58, DHX8, DHX9, DIAPH1, DIDO1, DIP2A, DIP2B, DIPK1A, DISC1, DKK2, DKK3, DKK4, DLEC1, DLG3, DLGAP5, DLK2,
DLL4, DLX2, DLX3, DMAC2L, DMAP1, DMTN, DMWD, DNAAF4, DNAAF9, DNAH1, DNAI1, DNAJB12, DNAJB14, DNAJB2, DNAJB5, DNAJC1, DNAJC11, DNAJC12, DNAJC22, DNAJC4, DNAJC7, DNAL4, DNASE1L2, DNASE1L3, DNER,
DNLZ, DNM1, DNM2, DNMBP, DNMT3A, DNMT3L, DNPEP, DOCK10, DOCK9, DOK2, DOK4, DOP1A, DOP1B, DPAGT1, DPEP3, DPF3, DPH1, DPH7, DPP3, DPP8, DPY19L1, DPY19L4, DPY30, DPYSL3, DPYSL5,
DRAM1, DRC10, DRC12, DRC2, DRC3, DRC4, DRC8, DRD1, DRG2, DSCR8, DSEL, DSTYK, DTD1, DTL, DTNB, DTNBP1, DTWD2, DTX3L, DTX4, DTYMK, DUOXA1, DUS3L, DUSP1, DUSP11, DUSP12,
DUSP13B, DUSP14, DUSP16, DUSP23, DUSP28, DUSP3, DVL1, DVL2, DVL3, DYNC1LI2, DYNLL1, DYNLL2, DYRK3, E2F4, E2F5, E4F1, EARS2, EBF4, ECD, ECHDC1, ECHDC2, ECRG4, ECT2L, EDAR, EDN1,
EDRF1, EEF1E1, EEF2, EEF2KMT, EEIG2, EFCAB14, EFCAB6, EFEMP2, EFNA1, EFNA4, EFNB1, EFNB2, EFR3A, EGLN3, EGR1, EGR2, EGR3, EHBP1L1, EHD1, EHD2, EHD3, EHHADH, EID2, EID2B, EIF1AD,
EIF1AX, EIF1B, EIF2A, EIF2AK1, EIF2AK2, EIF2B4, EIF2S1, EIF2S3, EIF3F, EIF3G, EIF4EBP2, EIF4G1, EIF5A, EIF5B, ELAPOR1, ELF2, ELF3, ELF4, ELF5, ELL2, ELN, ELOVL4, ELOVL7, ELP6, EMC3,
EMC8, EME2, EMG1, EMILIN2, EML3, EML5, EMP3, ENC1, ENDOV, ENOPH1, ENTPD5, ENTPD6, EOGT, EP400, EPC1, EPHA1, EPHA4, EPHB1, EPHB3, EPHB6, EPM2A, EPN2, EPO, EPOR, EPPIN,
EPS15L1, ERAP1, ERBB3, ERBIN, ERCC1, ERCC4, ERCC5, ERCC8, ERFE, ERGIC1, ERGIC3, ERH, ERICH6B, ERLIN2, ERMAP, ERMP1, ERN1, ERP27, ERRFI1, ESAM, ESCO1, ESPN, ESR2, ESRRA, ESS2,
ETFDH, ETS2, ETV2, ETV6, EVA1C, EXD2, EXO5, EXOC2, EXOC6, EXOC7, EXOC8, EXOG, EXOSC4, EXOSC5, EXOSC6, EXOSC7, EXOSC8, EXT2, EXTL1, EXTL3, EYA2, EZH1, F8A1, FA2H, FAAP100,
FAAP20, FAAP24, FABP12, FADD, FADS1, FADS2, FADS3, FADS6, FAF2, FAHD1, FAIM2, FAM120A, FAM120AOS, FAM131B, FAM133B, FAM149B1, FAM151B, FAM156A, FAM161A, FAM162A, FAM167B, FAM169A, FAM171A2, FAM174C, FAM178B,
FAM187B, FAM199X, FAM220A, FAM222A, FAM227A, FAM228B, FAM234A, FAM241B, FAM32A, FAM3A, FAM3B, FAM3C, FAM43A, FAM50B, FAM78A, FAM89B, FAM8A1, FANCA, FANCC, FANCD2, FANCD2OS, FANCE, FANCG, FAR1, FASN,
FASTK, FASTKD5, FBL, FBP2, FBXL15, FBXL16, FBXL18, FBXL22, FBXL6, FBXO10, FBXO11, FBXO16, FBXO3, FBXO30, FBXO33, FBXO34, FBXO4, FBXO42, FBXO43, FBXO47, FBXO6, FBXO7, FBXO9, FBXW5, FBXW8,
FCHO2, FCHSD1, FCHSD2, FCN1, FCSK, FDXACB1, FEM1A, FEM1B, FEN1, FERMT3, FERRY3, FES, FFAR1, FFAR2, FGD6, FGF13, FGF19, FGF7, FGFBP3, FGFR2, FGFRL1, FHDC1, FHIP2A, FHIP2B, FHOD1,
FHOD3, FIG4, FIGLA, FIMP1, FITM2, FJX1, FKBP15, FKBP2, FKBP4, FKBP5, FKBP7, FKBP8, FKTN, FLACC1, FLCN, FLII, FLNA, FLNB, FLOT1, FLRT3, FLT3LG, FLVCR2, FMC1, FMN1, FMO4,
FMOD, FMR1, FNBP1, FNDC10, FNDC8, FNDC9, FNIP2, FNTA, FNTB, FOS, FOSB, FOSL1, FOXA1, FOXA3, FOXD2, FOXD4, FOXJ1, FOXO6, FOXP4, FOXS1, FPGS, FRAT2, FRG1, FRMD6, FRS3,
FRY, FSBP, FTO, FTSJ3, FUCA1, FUT4, FUT7, FUZ, FXN, FXR2, FXYD3, FYB2, FYTTD1, FZD5, FZD7, FZR1, GAA, GAB3, GABBR1, GABPB2, GAD1, GADD45A, GADD45B, GADD45G, GADD45GIP1,
GAL3ST2, GALE, GALNT1, GALNT16, GALNT4, GALNTL5, GALP, GALT, GAPDHS, GAPVD1, GAREM1, GAREM2, GARRE1, GART, GAS1, GAS2L1, GAS7, GASK1B, GATA3, GATAD1, GATAD2B, GATB, GBGT1, GBP2, GBP3,
GCC1, GCG, GCH1, GCLC, GCLM, GCN1, GCNT3, GCSAM, GDA, GDAP2, GDF1, GDF15, GDF2, GDF5, GDF7, GDNF, GDPD1, GDPD2, GDPD5, GEMIN4, GEMIN5, GFI1B, GFM1, GFRA4, GGA1,
GGCT, GGCX, GGNBP1, GGNBP2, GGT7, GHR, GIGYF1, GIGYF2, GIMAP3P, GIMAP5, GIMAP8, GINS4, GIPC3, GIPR, GIT1, GJC2, GLB1, GLE1, GLI1, GLIPR1L1, GLIPR2, GLIS2, GLOD5, GLP2R, GLRA2,
GLTP, GLYCTK, GMEB1, GMFG, GMPPA, GMPPB, GNA12, GNA14, GNAI2, GNAI3, GNAT1, GNB3, GNE, GNG10, GNG2, GNG3, GNG7, GNG8, GNL3, GNL3L, GNMT, GNPDA1, GNPTAB, GOLGA2, GOLGA5,
GOLGB1, GOLM1, GOLT1A, GON7, GORASP2, GOSR1, GOT1L1, GOT2, GP9, GPAA1, GPANK1, GPAT2, GPATCH11, GPATCH3, GPBP1L1, GPHA2, GPKOW, GPN1, GPR107, GPR108, GPR153, GPR157, GPR160, GPR3, GPR39,
GPR84, GPRASP1, GPRASP2, GPRC5B, GPX4, GPX8, GRIFIN, GRIK4, GRINA, GRK2, GRK4, GRK5, GRM8, GRN, GRPR, GSDMD, GSG1L, GSK3A, GSTM1, GSTM2, GSTM5, GSTT2, GTF2H1, GTF2H2, GTPBP10,
GTPBP4, GTSF1L, GUCA1B, GUCY1B2, GUK1, GYPA, GYS1, GZF1, H1-6, H1-9P, H2AC11, H2AC13, H2AC20, H2AC21, H2AZ1, H2AZ2, H2BC11, H2BC13, H2BC14, H2BC21, H3-3B, H3C6, H4C11, H4C3, H6PD,
HABP4, HACD3, HADH, HAGH, HAL, HAP1, HAPLN2, HARBI1, HARS1, HARS2, HAS2, HASPIN, HAUS4, HAUS7, HAUS8, HBEGF, HBQ1, HBS1L, HCAR1, HCAR2, HCFC1R1, HCN2, HCN3, HCRT, HCRTR1,
HCST, HDAC1, HDAC10, HDDC3, HDHD2, HDLBP, HEATR5A, HEATR5B, HECTD1, HECTD2, HECTD3, HEG1, HELZ, HEPACAM, HEPACAM2, HERC3, HERC4, HES1, HES2, HEXB, HEXIM1, HGFAC, HGSNAT, HHIPL1, HIBADH,
HIC1, HIC2, HIF1AN, HIF3A, HINT2, HIPK2, HIPK3, HIRA, HJURP, HK1, HLA-DOA, HLA-DQA1, HLA-E, HLCS, HM13, HMCN1, HMG20A, HMG20B, HMGCL, HMGCS2, HMGN5, HMGXB3, HNRNPC, HNRNPDL, HNRNPH1,
HNRNPH3, HNRNPUL1, HOGA1, HOMER1, HOMER3, HOMEZ, HOOK2, HOOK3, HORMAD2, HOXA5, HOXC10, HOXC5, HOXD12, HPCA, HPS1, HROB, HS1BP3, HS3ST2, HSBP1, HSCB, HSD11B2, HSD17B14, HSD17B6, HSD17B8, HSD3B7,
HSH2D, HSPB6, HSPB9, HTATIP2, HTR1A, HTR1D, HTR3B, HTR6, HTRA2, HYCC1, HYCC2, HYI, IAH1, ICAM1, ICAM2, ICAM4, ICAM5, ICOSLG, ID2, IDH1, IDH3G, IDNK, IDUA, IFFO1, IFI35,
IFIH1, IFIT2, IFITM3, IFNB1, IFT122, IFT140, IFT20, IFT25, IFT27, IFT38, IFT46, IFT80, IFT81, IGF1R, IGFBP3, IGFBP4, IGFBP5, IGSF9, IKBKE, IKBKG, IL10RB, IL11, IL11RA, IL17RD, IL18R1,
IL20RA, IL27RA, IL36G, IL3RA, IL4I1, IL6, IL6R, IL9R, ILF2, ILF3, IMPA2, IMPDH1, INAVA, INCA1, ING5, INHBE, INKA1, INO80D, INPP1, INPP5A, INPP5B, INPP5E, INPP5K, INSL6, INSR,
INSRR, INSYN2B, INTS1, INTS15, INTS2, INTS6L, INTS7, IPO4, IPO9, IQGAP3, IQSEC1, IQUB, IRAK1, IRAK2, IRAK3, IRF5, IRF7, IRF9, IRGC, IRGQ, IRS2, ISCA1, ISCU, ISG20L2, ISLR2,
ISOC2, ITGA10, ITGA4, ITGA8, ITGAL, ITGAX, ITGB1, ITGB6, ITGBL1, ITIH1, ITLN1, ITM2C, ITPA, ITPK1, ITPKB, ITPKC, ITPR2, ITPR3, ITPRIP, ITSN2, IZUMO2, JADE2, JAGN1, JAK2, JMJD6,
JMJD8, JPT2, JRK, JSRP1, JTB, JUN, JUP, KANSL1, KAT6B, KATNBL1, KAZALD1, KBTBD13, KCNA7, KCNE3, KCNG3, KCNH1, KCNH4, KCNIP1, KCNJ11, KCNK13, KCNK15, KCNQ1, KCNQ3, KCNRG, KCTD11,
KCTD18, KCTD3, KCTD6, KCTD7, KDELR1, KDM1A, KDM1B, KDM3B, KDM7A, KEAP1, KEL, KHDC4, KHDRBS1, KHDRBS2, KHK, KIAA0040, KIAA1191, KIAA1549, KIDINS220, KIF11, KIF17, KIF18B, KIF1B, KIF20B, KIF23,
KIF26A, KIF26B, KIF3A, KIF3C, KIFAP3, KIFC1, KIFC2, KIFC3, KIRREL2, KISS1, KLC2, KLC3, KLC4, KLF1, KLF13, KLF16, KLF5, KLHDC10, KLHDC3, KLHDC9, KLHL11, KLHL15, KLHL17, KLHL22, KLHL24,
KLHL25, KLHL26, KLHL38, KLK10, KMT2A, KMT2B, KPNA3, KPNA6, KPTN, KRABD3, KREMEN2, KRT222, KRTAP10-7, KRTAP12-2, KRTAP5-1, KRTCAP2, KRTCAP3, KXD1, L1TD1, L2HGDH, LACTB, LACTBL1, LAMA1, LAMA5, LAMC1,
LAMTOR2, LARP1B, LARP7, LARS2, LAS1L, LATS1, LCORL, LDLRAD4, LENG1, LEO1, LETM1, LETM2, LETMD1, LGALS12, LGALS8, LGI1, LGI4, LGR6, LIAT1, LIF, LIG4, LIMD1, LIMD2, LIMK1, LIMK2,
LIN52, LIN54, LIN7C, LINS1, LIPA, LIPT2, LIX1, LLGL1, LMBRD1, LMO1, LMOD3, LMTK2, LMTK3, LOC100505478, LOC100505767, LOC102723545, LOX, LPAR6, LPCAT3, LPCAT4, LPIN2, LRCH1, LRCOL1, LRIG2, LRMDA,
LRP1, LRP10, LRP2BP, LRP4, LRRC1, LRRC15, LRRC24, LRRC26, LRRC3, LRRC3C, LRRC41, LRRC42, LRRC45, LRRC46, LRRC49, LRRC4C, LRRC59, LRRC66, LRRC71, LRRC73, LRRC75A, LRRC8B, LRRC8C, LRRK1, LRRN3,
LRWD1, LSM11, LSM2, LSM4, LSM7, LSMEM1, LSR, LTAP1, LTB, LTB4R2, LTBP1, LTBP2, LTBP4, LTC4S, LUC7L, LUZP1, LY6G5B, LY6G5C, LY6K, LYL1, LYRM2, LYRM7, LYRM9, LYSMD1, LYZL6,
LZIC, M1AP, M6PR, MACROD1, MAD2L1, MAD2L2, MADCAM1, MAF1, MAFA, MAFB, MAFF, MAFG, MAFK, MAGEL2, MAGIX, MAGT1, MALT1, MAN1A1, MAN2A1, MAN2A2, MAN2B2, MAN2C1, MANF, MANSC4, MAP1A,
MAP1LC3B, MAP2K1, MAP2K2, MAP3K12, MAP3K15, MAP3K3, MAP3K4, MAP3K5, MAP3K6, MAP4, MAP4K2, MAP4K3, MAP4K5, MAP7, MAPK14, MAPK1IP1L, MAPK3, MAPK8IP3, MAPK9, MAPKAPK3, MAPKAPK5, MAPKBP1, MAPT, MARCHF3, MARCHF5,
MARCHF9, MARCKS, MARCKSL1, MARF1, MARK4, MARS1, MARVELD3, MAST1, MAST2, MATCAP1, MATCAP2, METTL26, MICOS13, MIGA1, MIGA2, MISO1, MIX23, MRM2, MTARC2, MTRES1, MYORG, NALF2, NCBP3, NIBAN3, NIPSNAP2,
NOPCHAP1, ODAD1, ODR4, PGCKA1, PGGHG, PHETA1, PHETA2, PIERCE1, POGLUT2, PRMT2IP, PRXL2C, RAB5IF, RAMAC, RBIS, RETREG2, REX1BD, RFLNA, RFLNB, RIPOR1, RIPOR3, RMC1, RMP64, RUBCNL, SACK1D, SACK1E,
SACK1H, SAXO5, SELENOI, SGF29, SHFL, SLX9, SNORC, SPMAP1, SPMIP4, STUM, TAFA2, TEDC1, TENT5A, TENT5B, TENT5D, TIMCC, TMEM121B, TMEM250, TMEM267, TMEM94, TOGARAM2, TRAPPC14, TRIR, TRMO, TSLIG3A,
TSLIG3B, TSLIG3C, UQCC4, USF3, UTP25, VEGFD, VPS35L, VPS50, VSIR, XTBD1, YJU2, ZFTA, ZFTRAF1, ZNG1A

Set: CTCF_MEL cell line_mm9_6
